Organism: Homo sapiens
Source: Enrichr library Rare Diseases AutoRIF Gene Lists
Set type: genes associated with a disease
Resource: https://amp.pharm.mssm.edu/geneshot/

Genes (11):
- TFAM (transcription factor A, mitochondrial)
- ERAL1 (Era like 12S mitochondrial rRNA chaperone 1)
- DHODH (dihydroorotate dehydrogenase (quinone))
- RUNX2 (RUNX family transcription factor 2)
- POLG (DNA polymerase gamma, catalytic subunit)
- CAD (carbamoyl-phosphate synthetase 2, aspartate transcarbamylase, and dihydroorotase)
- MYH3 (myosin heavy chain 3)
- TWNK (twinkle mtDNA helicase)
- BMP2 (bone morphogenetic protein 2)
- LRPPRC (leucine rich pentatricopeptide repeat containing)
- UMPS (uridine monophosphate synthetase)

Gene list: Genee-Wiedemann syndrome
